Organism: Homo sapiens
Source: miEAA, GO Annotations indirect mature

microRNAs (85):
- hsa-miR-101-5p
- hsa-miR-1184
- hsa-miR-1205
- hsa-miR-130b-5p
- hsa-miR-139-3p
- hsa-miR-146b-3p
- hsa-miR-15b-5p
- hsa-miR-16-2-3p
- hsa-miR-16-5p
- hsa-miR-17-3p
- hsa-miR-18a-3p
- hsa-miR-192-5p
- hsa-miR-195-3p
- hsa-miR-19a-3p
- hsa-miR-19b-3p
- hsa-miR-20a-5p
- hsa-miR-215-5p
- hsa-miR-221-3p
- hsa-miR-2355-5p
- hsa-miR-2467-3p
- hsa-miR-26b-5p
- hsa-miR-3065-5p
- hsa-miR-3124-3p
- hsa-miR-3158-5p
- hsa-miR-3159
- hsa-miR-3173-5p
- hsa-miR-3185
- hsa-miR-32-5p
- hsa-miR-320a-3p
- hsa-miR-329-3p
- hsa-miR-338-5p
- hsa-miR-33a-5p
- hsa-miR-34a-3p
- hsa-miR-362-3p
- hsa-miR-3620-3p
- hsa-miR-3678-3p
- hsa-miR-3679-3p
- hsa-miR-376c-3p
- hsa-miR-3941
- hsa-miR-4254
- hsa-miR-4278
- hsa-miR-4308
- hsa-miR-449b-3p
- hsa-miR-4539
- hsa-miR-466
- hsa-miR-4672
- hsa-miR-4680-5p
- hsa-miR-4691-3p
- hsa-miR-4716-3p
- hsa-miR-4719
- hsa-miR-4762-3p
- hsa-miR-4768-3p
- hsa-miR-4778-5p
- hsa-miR-488-3p
- hsa-miR-504-5p
- hsa-miR-510-3p
- hsa-miR-541-5p
- hsa-miR-544a
- hsa-miR-561-3p
- hsa-miR-603
- hsa-miR-648
- hsa-miR-665
- hsa-miR-6732-5p
- hsa-miR-6747-3p
- hsa-miR-6752-3p
- hsa-miR-6784-3p
- hsa-miR-6794-5p
- hsa-miR-6799-3p
- hsa-miR-6805-5p
- hsa-miR-6840-3p
- hsa-miR-6862-3p
- hsa-miR-6865-3p
- hsa-miR-6888-5p
- hsa-miR-7-1-3p
- hsa-miR-7-2-3p
- hsa-miR-7156-3p
- hsa-miR-744-5p
- hsa-miR-7976
- hsa-miR-8485
- hsa-miR-873-3p
- hsa-miR-873-5p
- hsa-miR-874-3p
- hsa-miR-889-3p
- hsa-miR-92a-3p
- hsa-miR-92b-3p

microRNA set: growth hormone secretion (GO:0030252)
